MP_ABNORMAL_URINE_GLYCOSAMINOGLYCAN_LEVEL
Mus musculus, MSigDB 2026.2.Mm, Mammalian Phenotype Ontology

any change in the amount of glycosaminoglycan in the urine, including chondroitin sulfate, dermatan sulfate, keratan sulfate, heparin sulfate, heparin, and/or hyaluronan and other long unbranched polysaccharides consisting of a repeating disaccharide unit

Exact source: MP:0011472

Members (7):
Arsb, Chst14, Esr2, Galns, Gusb, Ids, Idua
